Organism: Homo sapiens
Source: DisGeNET, all sources
Class: Finding

Score 0.1 to 0.3 (62):
ATR, BCR, BMP2, CENPE, COL6A1, CRKL, DHCR7, DSP, SLC26A2, EFNB1, EZH2, BPTF, FLNA, FLNB, IGF1R, LBR, LIG4, MECP2, MEIS2, ROR2, PCNT, PIK3CA, MAPK1, RBBP8, SMARCA2,
SMARCD2, SMARCE1, TBX2, TNNT3, LTBP4, CUL4B, EED, HERC2, TRIP12, TBX4, TRAIP, PLK4, CILK1, CEP152, ADNP, SUZ12, SIN3A, DCPS, GMNN, IFT52, NBAS, NSUN2, IFT57, MBD5, CPAP,
SALL4, ARID1B, PIEZO2, SMOC1, NSD1, NXN, ALG12, FBXO11, ATRIP, CANT1, ESCO2, VPS13B

Disease: Sandal gap
UMLS: C1840069
